Organism: Homo sapiens
Source: Enrichr library DSigDB
Set type: genes related to a drug: targets, kinase assay hits, perturbation signatures and literature links
Resource: http://tanlab.ucdenver.edu/DSigDB/DSigDBv1.0/

Genes (11):
- ATF2 (activating transcription factor 2)
- CYP2C9 (cytochrome P450 family 2 subfamily C member 9)
- FOS (Fos proto-oncogene, AP-1 transcription factor subunit)
- JUN (Jun proto-oncogene, AP-1 transcription factor subunit)
- JUND (JunD proto-oncogene, AP-1 transcription factor subunit)
- MAPK1 (mitogen-activated protein kinase 1)
- MAPK3 (mitogen-activated protein kinase 3)
- MMP9 (matrix metallopeptidase 9)
- RARA (retinoic acid receptor alpha)
- RELA (RELA proto-oncogene, NF-kB subunit)
- TNF (tumor necrosis factor)

Set: PIMARIC ACID CTD 00000440
